# ATPase, AAA-type, core

Organism: Caenorhabditis elegans
Source: WormEnrichr library InterPro Domains 2019
Set type: genes whose proteins contain a domain or belong to a family

Genes (22):
- mspn-1 (Mitochondrial sorting homolog)
- mei-1 (Meiotic spindle formation protein mei-1)
- cdc-48.3 (ATPase family protein 2 homolog)
- atad-3 (ATPase family AAA domain-containing protein 3)
- spg-7 (AFG3-like protein spg-7)
- spas-1 (Spastin homolog)
- rfc-4 (Replication factor C subunit 4)
- cdc-48.1 (Transitional endoplasmic reticulum ATPase homolog 1)
- rpt-5 (26S protease regulatory subunit 6A)
- rpt-3 (putative 26S proteasome regulatory subunit 6B)
- cdc-48.2 (Transitional endoplasmic reticulum ATPase homolog 2)
- ymel-1 (ATP-dependent zinc metalloprotease YME1 homolog)
- nsf-1 (Vesicle-fusing ATPase)
- mac-1 (Protein mac-1)
- rpt-1 (26S proteasome regulatory subunit 7)
- pch-2 (Putative pachytene checkpoint protein 2)
- rpt-4 (putative 26S proteasome regulatory subunit 10B)
- rpt-2 (putative 26S proteasome regulatory subunit 4)
- lex-1 (Tat-binding homolog 7)
- lonp-2 (Lon protease homolog 2, peroxisomal)
- lonp-1 (Lon protease homolog, mitochondrial)
- figl-1 (AAA domain-containing protein;Fidgetin-like protein 1;Spastin/Vps4 C-terminal domain-containing protein)
